protein localization to centrosome
Danio rerio, Gene Ontology annotations

A process in which a protein is transported to, or maintained at, the centrosome.

Identifier: GO:0071539
Synonyms: protein localisation to centrosome
Parent terms: is a protein localization to microtubule organizing center
Child terms with annotated genes: protein localization to pericentriolar material (1)
Aspect: biological process
Evidence codes: IBA biological aspect of ancestor; IEA electronic annotation; ISS sequence or structural similarity

Genes annotated directly (6):
- ccdc14 (coiled-coil domain containing 14): involved in, IBA
- cep192 (centrosomal protein 192): involved in, IEA; IBA
- pcm1 (pericentriolar material 1): involved in, IEA
- si:dkey-243i1.1 (si:dkey-243i1.1): involved in, IBA
- snx10a (sorting nexin 10a): involved in, ISS
- stil (STIL centriolar assembly protein): involved in, IBA

Further genes annotated to more specific terms (1):
odf2a
